Catostomus commersonii: curated Gene Ontology annotations
Source: UniProt-GOA
Evidence codes: ISS sequence or structural similarity

membrane (cellular component, GO:0016020)
- atp1a1 (Sodium/potassium-transporting ATPase subunit alpha-1): located in, ISS

plasma membrane (cellular component, GO:0005886)
- atp1a1: located in, ISS
